Disease: spondyloepiphyseal dysplasia, sensorineural hearing loss, intellectual developmental disorder, and Leber congenital amaurosis
Species: Rattus norvegicus
Database: Rat Genome Database disease ontology annotations
Description: A syndrome characterized by early-onset retinal degeneration, sensorineural hearing loss, short stature, vertebral anomalies, epiphyseal dysplasia, and motor and intellectual delay that has material basis in homozygous or compound heterozygous mutation in NMNAT1 on chromosome 1p36.22.
Identifier: DOID:0112290
Synonyms: SHILCA; SHILCA Syndrome; SPONDYLOEPIPHYSEAL DYSPLASIA, SENSORINEURAL HEARING LOSS, IMPAIRED INTELLECTUAL DEVELOPMENT, AND LEBER CONGENITAL AMAUROSIS
Parent terms: is a autosomal recessive disease; is a spondyloepiphyseal dysplasia; is a sensorineural hearing loss; is a intellectual disability; is a Leber congenital amaurosis; is a syndrome
Evidence codes: ISO sequence orthology

Genes annotated directly (1):
- Nmnat1 (nicotinamide nucleotide adenylyltransferase 1): ISO from OMIM; ISO from ClinVar PMID:20301475
